glutamate-5-semialdehyde dehydrogenase (NADP+) activity
Danio rerio, Gene Ontology annotations

Catalysis of the reaction: L-glutamate 5-semialdehyde + NADP+ + phosphate = L-glutamyl 5-phosphate + H+ + NADPH.

Identifier: GO:0004350
Synonyms: glutamate-phosphate reductase activity; glutamylphosphate reductase activity
Parent terms: is a oxidoreductase activity, acting on the aldehyde or oxo group of donors, NAD or NADP as acceptor
Aspect: molecular function
Evidence codes: IEA electronic annotation

Genes annotated directly (1):
- aldh18a1 (aldehyde dehydrogenase 18 family, member A1): enables, IEA
